# hydrogen sulfide biosynthetic process

Organism: Bos taurus
Source: Gene Ontology annotations
Aspect: biological process
Evidence codes: IEA electronic annotation; ISS sequence or structural similarity

The chemical reactions and pathways resulting in the formation of hydrogen sulfide, H2S.

Genes annotated directly (2):
- CTH (cystathionine gamma-lyase): involved in, ISS
- CBS (cystathionine beta-synthase): involved in, IEA

Identifier: GO:0070814
Synonyms: hydrogen sulfide anabolism; hydrogen sulfide biosynthesis; hydrogen sulfide formation; hydrogen sulfide synthesis; hydrogen sulphide biosynthesis; hydrogen sulphide biosynthetic process
Parent terms: is a sulfur compound biosynthetic process; is a hydrogen sulfide metabolic process
